GO term: fibronectin fibril organization
Species: Sus scrofa
Database: Gene Ontology annotations
Description: A process that is carried out at the cellular level which results in the assembly, arrangement of constituent parts, or disassembly of a fibronectin fibril.
Identifier: GO:1905590
Parent terms: is a supramolecular fiber organization
Aspect: biological process
Evidence codes: IEA electronic annotation

Genes annotated directly (2):
- LOXL3 (lysyl oxidase like 3): involved in, IEA
- TNFAIP6 (TNF alpha induced protein 6): involved in, IEA
